Organism: Homo sapiens
Source: ChEA3 tissue library, hematopoietic
Content: genes co-expressed with the factor in samples of this tissue

Co-expressed genes (300):
OR5AL1, RP11-79M21.3, RXFP3, UBTFL3, RP11-118H4.3, RP4-724P12.2, SPEM2, CLDN25, CXCL1P1, RP11-456A14.1, PTGES3P5, EIF5P2, RP11-667M19.5, RP11-44N17.2, AF238378.7, RP11-223J15.2, ELL2P3, MARK2P4, ST6GALNAC2P1, WNT8A, OR2AL1P, MTCO2P5, OR5AC2, RP11-561N12.8, OR4A18P,
RP4-666O22.3, PIGPP4, RP11-616K6.1, RP11-428I12.1, RP11-25D10.2, RP11-810H18.1, PGAM1P13, AC009274.6, OR51A4, OR4K6P, RP1-217P22.2, LYZL4, LIPF, RP11-397K18.1, TRIM63, VN1R4, KRTAP2-2, RP11-787P24.4, AC060834.2, RP11-1037D22.1, LCE2B, RP11-104H15.12, RSPH1, ADAM7, PRAMEF30P,
OBSCN-AS1, RP11-96F8.1, RP11-68D16.2, RP11-174C7.1, ACOT12, FAM90A27P, THAP12P4, PATJ, RP11-429A20.2, RP11-101E19.7, RP11-548K12.3, WIZP1, RP11-1348G14.6, LLNLF-18A12.1, RP11-28B23.1, NOP56P2, YAP1P1, CFL1P8, OLA1P1, EFCAB10, GAPDHP15, TRUB2, MAP2K5, HMGB3P27, RP11-139G7.1,
DBX1, AGTR2, RP11-339F13.2, CALHM4, FTLP3, TXNDC12, KRTAP7-1, RP11-440D17.2, DMRT2, BSNDP4, KRTAP13-4, RP11-195C7.2, ASIC5, HPRT1P3, HSD3BP1, CLN6, OR10AG1, TAS2R63P, ICE2P2, CA10, SAGE4P, BIRC8, OR8U3, PPEF1, TEX38,
SRCIN1, RPL32P33, AC090505.5, ZSCAN31, CROCCP3, OR52Y1P, RP11-676F20.2, ATOH7, CHN2, ADAM2, OR51M1, MYH13, SPOCD1, KYNUP2, CTD-2521M24.4, TRIM49B, RP1-188K17.2, EPPIN, MED15P6, PDLIM2, MTND1P27, FAM177A1, RP11-401N16.2, ZNF414, RP11-555K12.2,
ARHGAP29, MYO5BP1, DYNAP, RP1-276J11.2, RP11-561N12.1, PARP1P1, COQ6, DSG4, RP11-760D2.12, TRGVB, RP11-269G24.8, RAB1C, OR4N2, MYH6, HMGCLL1, CYP2C18, AACSP1, RP11-296E7.1, PEX7, CPA4, CTD-2516K3.3, PECR, AC008914.1, SLC32A1, KCND3,
RP11-566K19.8, RPL23AP71, THOC7, TTL, CYLC1, GDPGP1, SMG1P3, DEPDC1B, C1orf185, REXO1L12P, MBL2, SPATA31D4, ANKRD30BP2, LRFN2, PPP1R2P6, RPS20P22, RPL31P50, RP11-287F9.1, CFAP54, MMP21, DLK2, RP5-878I13.1, GVQW1, RPSAP33, MVB12A,
WWTR1, RP11-129H15.1, TRPM6, AC093826.1, SLC22A8, ETF1P2, CRHR2, CDH15, ZNF831, ERAP1, SLC6A5, RP11-1084J3.1, TMC2, GJC1, RP11-210N13.1, ACSM2A, RP11-307A17.2, SLC2A2, CRISPLD2, SMG1, RP11-515C16.1, GSDMB, AC093716.1, COX6CP16, GAPDHP34,
CIMIP5, MOG, CH17-60O17.11, IGHVII-44-2D, INSYN1, CATSPER2, MTCO1P1, VCX3A, CNTNAP1, RP11-648L3.1, CD226, GAPDHP58, COX6CP15, ELAVL2, DYNLL1, ANKRD34C, HES2, FGA, LINC02210, BCAS2, LSM3P4, CTCFL, ZNF341, DNAJC14, TMC3,
XDH, RBKS, PTGES, WFDC8, GRIN1, CCDC122, RGS13, SIM1, CCDC24, RP4-665N4.4, CHDH, AP002962.1, ZNF425, RP5-1099C19.2, CBL, C6orf141, OR4A14P, POU2F3, USP28, MYH8, PKD2L1, CATSPER2P1, DLST, NELL1, RPL32P26,
ZNF667, ZNF556, SCN1B, HNRNPA1P55, RP5-1063M23.3, RP11-113C12.2, CBLN1, AC008072.1, IL17RC, AC079248.1, SELENOW, TPST1, HNF1A, KLF2P4, CATIP, TATDN2P3, TNFRSF19, RPL6P25, PDIA5, MRPS15, RPL7P33, STXBP5L, AC073476.1, TMEM213, BP-2171C21.2,
CD180, DBNDD1, MAGEA2B, USP6NL, PRPF3, CARD6, RPS7P4, AMN1, POC1B, APBA1, EMC3-AS1, SAMD4B, HEPHL1, ADAM5, RP11-508N22.9, SYT5, GRHL2, ZNF585B, ZNF707, ZNF480, RP11-64D22.1, POLE, ENO3, RP11-1109M24.13, SLC9A4

Transcription factor: ZNF592 (zinc finger protein 592)
